Organism: Homo sapiens
Source: Probes & Drugs

Targets (4):
- FTL (ferritin light chain): biochemical pActivity 4.4
- MMP2 (matrix metallopeptidase 2): biochemical pActivity 6.05
- MMP3 (matrix metallopeptidase 3): biochemical pActivity 5.05
- MMP9 (matrix metallopeptidase 9): biochemical pActivity 6.16

Compound: PD182497
